# absent podocyte slit diaphragm

Organism: Mus musculus
Source: Mouse Genome Informatics, Mammalian Phenotype annotations of single-gene genotypes

absence of the thin membrane that covers the podocyte filtration slit which allows small molecules such as water, glucose, and ionic salts to pass through while retaining larger macromolecules in the bloodstream

Genes whose perturbation gives this phenotype (9):
- Cd151 (CD151 antigen): Cd151<tm1Nki>/Cd151<tm1Nki> PMID:17015618
- Foxc2 (forkhead box C2): Foxc2<tm1Miu>/Foxc2<tm1Miu> PMID:16498405
- Hprt1 (hypoxanthine phosphoribosyltransferase 1): Hprt1<tm1(Nphs1-CMIP)Dsah>/Hprt1<+> PMID:20484117
- Lmx1b (LIM homeobox transcription factor 1 beta): Lmx1b<tm1Rjo>/Lmx1b<tm1Rjo> PMID:11956245; Lmx1b<tm1Rjo>/Lmx1b<tm1Rjo> PMID:11956244
- Myo9a (myosin IXa): Myo9a<em1Atuf>/Myo9a<em1Atuf> PMID:33412162
- Nphs1 (nephrosis 1, nephrin): Nphs1<Gt(pT1Betageo)1Ruiz>/Nphs1<Gt(pT1Betageo)1Ruiz> PMID:12039988; Nphs1<tm1Rkl>/Nphs1<tm1Rkl> PMID:12039968; Nphs1<tm1Ktry>/Nphs1<tm1Ktry> PMID:11136707
- Nphs2 (nephrosis 2, podocin): Nphs2<tm1Antc>/Nphs2<tm1Antc> PMID:14701729; Nphs2<tm2.1Antc>/Nphs2<tm2.1Antc> PMID:18288100
- Podxl (podocalyxin-like): Podxl<tm1Kmn>/Podxl<tm1Kmn> PMID:11435469
- Sgpl1 (sphingosine phosphate lyase 1): Sgpl1<Gt(ROSA)78Sor>/Sgpl1<Gt(ROSA)78Sor> PMID:28165339

Identifier: MP:0008061
Parent terms: is a abnormal podocyte slit diaphragm morphology
